Organism: Caenorhabditis elegans
Source: Gene Ontology annotations
Aspect: biological process
Evidence codes: IBA biological aspect of ancestor; IMP mutant phenotype

Genes annotated directly (2):
- H43I07.1 (OPA3-like protein;Peroxin-14): involved in, IBA
- uba-1 (E1 ubiquitin-activating enzyme): involved in, IMP PMID:18636104

Further genes annotated to more specific terms (3):
F19C7.8, Y51H7BR.7, Y97E10AL.1

GO term: neuromuscular process
Any process pertaining to the functions of the nervous and muscular systems of an organism.
Identifier: GO:0050905
Synonyms: neuromotor process; neuromuscular physiological process
Parent terms: is a nervous system process
Child terms with annotated genes: musculoskeletal movement (1); neuromuscular process controlling posture (2)
